Organism: Homo sapiens
Source: miEAA, miRTarBase mature

microRNAs (111):
- hsa-miR-1297
- hsa-miR-193b-3p
- hsa-miR-548ay-3p
- hsa-miR-146b-3p
- hsa-miR-4258
- hsa-miR-3179
- hsa-miR-5590-3p
- hsa-miR-3126-3p
- hsa-miR-5701
- hsa-miR-7515
- hsa-miR-4653-3p
- hsa-miR-6792-3p
- hsa-miR-876-5p
- hsa-miR-1321
- hsa-miR-101-5p
- hsa-miR-6785-5p
- hsa-miR-149-3p
- hsa-miR-6780b-5p
- hsa-miR-548ap-3p
- hsa-miR-221-3p
- hsa-miR-3936
- hsa-miR-6894-5p
- hsa-miR-504-5p
- hsa-miR-548as-3p
- hsa-miR-548aa
- hsa-miR-3155a
- hsa-miR-3679-5p
- hsa-miR-29b-1-5p
- hsa-miR-4774-5p
- hsa-miR-2052
- hsa-miR-670-3p
- hsa-miR-1185-5p
- hsa-miR-4302
- hsa-miR-125a-5p
- hsa-miR-3192-5p
- hsa-miR-659-5p
- hsa-miR-1298-3p
- hsa-miR-4725-3p
- hsa-miR-3661
- hsa-miR-484
- hsa-miR-4776-5p
- hsa-miR-3160-5p
- hsa-miR-3689a-3p
- hsa-miR-143-5p
- hsa-miR-26b-5p
- hsa-miR-3167
- hsa-miR-6864-5p
- hsa-miR-4271
- hsa-miR-186-5p
- hsa-miR-4668-5p
- hsa-miR-3689b-3p
- hsa-miR-4490
- hsa-miR-424-3p
- hsa-miR-3133
- hsa-miR-106b-5p
- hsa-miR-1276
- hsa-miR-3944-5p
- hsa-miR-6783-5p
- hsa-miR-7106-5p
- hsa-miR-4292
- hsa-miR-5680
- hsa-miR-510-3p
- hsa-miR-30a-5p
- hsa-miR-4691-5p
- hsa-miR-4747-5p
- hsa-miR-6732-3p
- hsa-miR-4728-5p
- hsa-miR-6861-3p
- hsa-miR-21-3p
- hsa-miR-4732-3p
- hsa-miR-4756-5p
- hsa-miR-3689c
- hsa-miR-548t-3p
- hsa-miR-4465
- hsa-miR-1238-3p
- hsa-miR-6791-5p
- hsa-miR-512-5p
- hsa-miR-631
- hsa-miR-548e-5p
- hsa-miR-510-5p
- hsa-miR-6799-5p
- hsa-miR-6779-5p
- hsa-miR-548at-3p
- hsa-miR-340-5p
- hsa-miR-548c-3p
- hsa-miR-326
- hsa-miR-5196-5p
- hsa-miR-1273h-5p
- hsa-miR-324-3p
- hsa-miR-30b-3p
- hsa-miR-222-3p
- hsa-miR-6883-5p
- hsa-miR-6780a-5p
- hsa-miR-7847-3p
- hsa-miR-3155b
- hsa-miR-7151-3p
- hsa-miR-660-3p
- hsa-miR-6499-3p
- hsa-miR-548at-5p
- hsa-miR-4694-3p
- hsa-miR-5697
- hsa-miR-4535
- hsa-miR-196b-5p
- hsa-miR-142-5p
- hsa-miR-5193
- hsa-miR-6749-3p
- hsa-miR-3911
- hsa-miR-26a-5p
- hsa-miR-4739
- hsa-miR-492
- hsa-miR-765

microRNA set: MAT2A
